positive regulation of macromolecule metabolic process (GO:0010604)
Danio rerio, FishEnrichr library GO Biological Process 2018

Set type: genes annotated to a Gene Ontology biological process

Genes (26):
roraa spi1b pick1 mef2aa bmal1b wnt8a piwil2 acta2 zbtb7b acta1a apex1 kmt5aa cebp1 alcama lef1 popdc1 yy1a prrx1b dazl actc2 l1camb clocka klf1 sox10 dnd1
runx1
